Obsessive-Compulsive Disorder
Homo sapiens, Harmonizome dataset CTD Gene-Disease Associations

An anxiety disorder characterized by recurrent, persistent obsessions or compulsions. Obsessions are the intrusive ideas, thoughts, or images that are experienced as senseless or repugnant. Compulsions are repetitive and seemingly purposeful behavior which the individual generally recognizes as senseless and from which the individual does not derive pleasure although it may provide a release from tension. (Experimental Factor Ontology, EFO_0004242)

Link: http://ctdbase.org/detail.go?type=disease&acc=MESH:D009771
Set type: disease
Association: gene-disease associations by manual literature curation
Measurement: association by literature curation

Genes (84):
HTR1D HOXB8 SLITRK5 CCKBR SLC6A4 HTR2A BDNF HTR2C PRL CYP2D6 CYP3A4 DRD2 HTR1A CAT FOS SLC22A2 ABCB1 TH KCNH2 ARC HMGCS1 EGR1 POMC MAOB CYP2C19
NPY NR3C1 INHA SOD1 DRD3 TNF BCL2 HOMER1 CASP3 CTNNB1 MAPK1 KCNJ3 KCNJ6 SLC18A2 DRD1 NUPR1 CDK5 COMT FOSB GRIA2 VEGFA JUN PENK FNDC4 SYP
SLC6A3 CRH RGS4 KCNJ5 MAP2 GDPD3 BAX CNR1 AKT1 IL6 GDNF INHBE CREB1 NTRK2 CASP7 SLC2A3 TAGLN CAMK4 CYP2C8 DRD4 EGR2 NR0B2 DEPP1 SERPINA3 GSTP1
MAPK3 HTR7 GABRA1 DUSP1 DBH GRIA3 FAS FABP1 CYP3A5
